Organism: Homo sapiens
Source: Enrichr library Orphanet Augmented 2021
Set type: genes associated with a disease
Resource: http://www.orphadata.org/

Genes (101):
ALYREF ATP5F1E ATP5PD C1QBP CDC34 COPS3 COX6B1 CSKMT ETFA FECH GLRX5 GSPT1 H1-2 H1-3 H1-4 H1-5 H2AC11 H2AC12 H2AC13 H2AC14 H2AC15 H2AC16 H2AC17 H2AC20 H2AC21
H2AC4 H2AC7 H2AC8 H2BC10 H2BC11 H2BC12 H2BC13 H2BC14 H2BC15 H2BC17 H2BC3 H2BC4 H2BC5 H2BC6 H2BC7 H2BC9 H3C1 H3C10 H3C11 H3C12 H3C13 H3C14 H3C15 H3C2 H3C3
H3C7 H3C8 H4C1 H4C11 H4C13 H4C14 H4C2 H4C3 H4C4 H4C5 H4C6 H4C8 JTB MRPL20 MRPS16 NDUFAB1 NDUFB1 NDUFB10 NRSN1 PDCD2 PHB2 PITHD1 PLCG2 PLLP PPEF2
RBM15 RCL1 RIMBP3C RMND5A RPL10A RPL32 RPL35A RPL37A RPS23 RRP36 SACK1A SAMD13 SETD3 SRRD STOML2 TFAM TMEM183A TOMM22 TTI2 TXNL4A UBA52 UBAC1 UQCRFS1 VRK1 WDR74
ZNF354B

Gene list: Adult-onset autosomal recessive sideroblastic anemia ORPHA:255132
